arytenoid and cricoid cartilage fusion
Mus musculus, Mouse Genome Informatics, Mammalian Phenotype annotations of single-gene genotypes

union of the arytenoid and cricoid cartilages into one structure, when this fusion does not normally occur

Identifier: MP:0009437
Synonyms: fused arytenoid and cricoid cartilages; fusion of arytenoid and cricoid cartilages
Parent terms: is a abnormal arytenoid cartilage morphology; is a abnormal cricoid cartilage morphology

Genes whose perturbation gives this phenotype (1):
- Rspo2 (R-spondin 2): Rspo2<tm1Suda>/Rspo2<tm1Suda> PMID:19233133
